# ELOVL2-AS1

Organism: Homo sapiens
Source: Enrichr library lncHUB lncRNA Co-Expression
Set type: genes whose expression correlates most with the named gene across public RNA-seq samples
Resource: https://amp.pharm.mssm.edu/lnchub/

Genes (100):
ABAT, ABCB4, ABCD3, ABCG8, ACADSB, ADHFE1, AGMO, AGT, AHSG, ALAD, ALB, ALDH5A1, ALDH7A1, ANGPTL3, APOB, APOC4, APOH, ARHGEF26, ASGR1, ATP1B2, ATP6V0E2, C2orf72, CDO1, CFHR2, CPB2,
CPN2, CYP3A7, CYP3A7-CYP3A51P, DBX2, DCTN4, DTNA, ECI2, ELOVL2, F13B, F2, F5, F7, FAM8A1, G6PC1, GLUD1, GLUD2, GLUL, GNG7, GPR37, HEPACAM, HEPN1, HJV, ITIH1, ITIH2, KAT2B,
KCNF1, KCTD3, KCTD6, KLF15, MAPT, MASP1, MAT1A, MLC1, MMUT, MPDZ, MRPS14, NADK2, OLFM2, PAQR9, PEX11A, PEX12, PEX19, PHAX, PIPOX, PKLR, PLIN5, PON2, PREX1, PROC, RABEP1,
RALGPS2, RBP4, RTP3, SAR1B, SCCPDH, SEC14L2, SERPINC1, SERPIND1, SFXN5, SLC17A2, SLC1A3, SLC25A18, SLC2A2, SLC30A10, SLC38A3, SLC6A1, SLCO1B1, TADA1, TEX56P, TF, TFR2, TTPA, UPB1, USP30, ZNF181
